PD229890
Homo sapiens, Probes & Drugs

Targets (7):
- KMT2A (lysine methyltransferase 2A): biochemical pActivity 4.4
- RORC (RAR related orphan receptor C): biochemical pActivity 6.05
- MEN1 (menin 1): biochemical pActivity 4.4
- ALDH1A1 (aldehyde dehydrogenase 1 family member A1): biochemical pActivity 4.55
- HPGD (15-hydroxyprostaglandin dehydrogenase): biochemical pActivity 4.55
- KDM4E (lysine demethylase 4E): biochemical pActivity 6.3
- FFP: biochemical pActivity 4.3
